Single cell expression cluster 21: Extravillous trophoblasts - Placental invasion & endocrine regulatio
Homo sapiens, Human Protein Atlas

Genes (92):
ERVH48-1, EXOSC5, EVA1B, C1QTNF6, CLDN19, FSTL3, ISM2, MORF4L2, GPR146, FAM110A, NOTUM, NUTF2, CDK7, IGF2, PLOD1, SERPINB7, ASPSCR1, WNT7A, AADACL3, ATF1, MMP12, SLC16A3, WDR18, FN1, TRIM60,
GPC1, TUBB6, ZFP42, C12orf75, MMP14, DLX3, MYCN, GPR78, KRT7, DLX4, HAPLN3, IGSF8, DLX6, EPO, XAGE2, PTGES, AFAP1, PFN1, HLA-G, ZDHHC16, SKP2, ARID3A, CD276, ACAN, GPR32,
ARSK, RFK, CLDN6, SCO1, ADAM12, CALHM3, CTXND2, SLCO4A1, CNPY2, FANCE, N4BP3, RAC3, PPM1N, BZW2, GCM1, FAM89A, NKAP, AADAT, QSOX1, BNIP3, RFPL4B, SLC25A15, ASCL2, B4GALT7, KAT14,
KISS1R, PRG2, TAF5L, CCNE1, CMTM3, EFNA1, NLRP2, LAIR2, OPN3, HTRA4, SEMA4C, OXGR1, MAN1B1, CCNB1, SOWAHD, NLRP9, AXIN2
